# eisosome membrane domain/MCC

Organism: Candida tropicalis MYA-3404
Source: Gene Ontology annotations
Aspect: cellular component
Evidence codes: IEA electronic annotation

A plasma membrane part that is composed of a furrow-like plasma membrane domain and associated integral transmembrane proteins.

Genes annotated directly (1):
- CTRG_01589 (non-specific serine/threonine protein kinase): located in, IEA

Identifier: GO:0090512
Parent terms: is a plasma membrane raft; part of eisosome
